Disease: Congenital thrombocytopenia-recurrent infections syndrome due to WIP deficiency
Species: Homo sapiens
Database: Orphanet rare diseases and associated genes
Identifier: ORPHA:714493
Parent terms: is a Rare immune disease with inflammatory bowel disease; is a Genetic immune deficiency with skin involvement; is a Syndromic constitutional thrombocytopenia; is a Syndrome with combined immunodeficiency

Associated genes (1):
- WIPF1 (WAS/WASL interacting protein family member 1): disease-causing germline mutation(s), PMID:22231303
